# ionic stress resistance: decreased (hygromycin B)

Organism: Saccharomyces cerevisiae S288C
Source: Saccharomyces Genome Database phenotype annotations

Genes whose perturbation gives this phenotype (3):
- MOT3 (Mot3p): null, classical genetics PMID:23435728
- PGM2 (phosphoglucomutase PGM2): null, classical genetics, YPGal (2%) PMID:15164360
- ROX1 (Rox1p): null, classical genetics PMID:23435728

Parent terms: is a ionic stress resistance: decreased
